Organism: Arabidopsis thaliana
Source: Gene Ontology annotations
Aspect: biological process
Evidence codes: IBA biological aspect of ancestor; IDA direct assay; IEA electronic annotation

Genes annotated directly (4):
- AT4G32360 (Pyridine nucleotide-disulfide oxidoreductase family protein): involved in, IDA PMID:13677469
- CBR (NADH:cytochrome B5 reductase 1): acts upstream of or within, IDA PMID:9880378 | involved in, IBA
- ETFQO (electron-transfer flavoprotein:ubiquinone oxidoreductase): involved in, IEA; IBA
- MFDX1 (mitochondrial ferredoxin 1): involved in, IDA PMID:13677469; IBA

Genes annotated directly: involved in, IEA (14):
AT1G14450, AT2G02510, AT2G07695, At2g07695, cox2, FD1, FD3, FD4, FdC1, FdC2, FED A, FRO1, SDH1-1, SDH1-2

Genes annotated directly: involved in, IBA (5):
AT4G32590, FNR2, PnsB3, FNR1, MFDX2

Further genes annotated to more specific terms (106):
- psbC (photosystem II 44 kDa protein)
- PnsL2 (PsbQ-like 2)
- CRR3 (chlororespiratory reduction 3)
- AT5G13430 (Ubiquinol-cytochrome C reductase iron-sulfur subunit)
- EMB1467 (NADH-ubiquinone dehydrogenase)
- PnsB1 (NDH-dependent cyclic electron flow 1)
- ACDO1 (Protein kinase superfamily protein)
- HCEF1 (high cyclic electron flow 1)
- psbF (photosystem II protein VI)
- AT5G59400 (PGR5-like A protein)
- AT3G44190 (FAD/NAD(P)-binding oxidoreductase family protein)
- PSBQ-2 (photosystem II subunit Q-2)
- AT1G76200 (NADH dehydrogenase ubiquinone 1 beta subcomplex subunit)
- TROL (thylakoid rhodanese-like protein)
- PGR5 (proton gradient regulation 5)
- petA (cytochrome f)
- COX3
- AT4G02580 (NADH-ubiquinone oxidoreductase 24 kDa subunit)
- SDH3-1 (succinate dehydrogenase 3-1)
- psbA (photosystem II protein D1)
- AT2G07718 (Cytochrome b/b6 protein)
- TAP38 (thylakoid-associated phosphatase 38)
- CI51 (51 kDa subunit of complex I)
- NDC1 (NAD(P)H dehydrogenase C1)
- mtACP2 (mitochondrial acyl carrier protein 2)
- AT1G15120 (Ubiquinol-cytochrome C reductase hinge protein)
- psaC (photosystem I subunit VII)
- CYTC-1 (CYTOCHROME C-1)
- PnsB2 (NDH-dependent cyclic electron flow 1)
- PAA1
- CYTC-2 (cytochrome c-2)
- nad4L (NADH dehydrogenase subunit 4L)
- ndhD (NADH dehydrogenase subunit 4)
- ATPC1 (ATPase, F1 complex, gamma subunit protein)
- AT5G52840 (NADH-ubiquinone oxidoreductase-like protein)
- PSAO (photosystem I subunit O)
- PPR40 (pentatricopeptide (PPR) domain protein 40)
- AT2G07689 (NADH-Ubiquinone/plastoquinone (complex I) protein)
- psbB (photosystem II 47 kDa protein)
- PGR7 (proton gradient regulation 7)
- psbE (photosystem II protein V)
- nad4 (NADH dehydrogenase subunit 4)
- PSAG (photosystem I subunit G)
- ND5
- SDH2-1 (succinate dehydrogenase 2-1)
- CPFTSY (signal recognition particle receptor protein, chloroplast (FTSY))
- AT3G27240 (Cytochrome C1 family)
- AT3G07480 (2Fe-2S ferredoxin-like superfamily protein)
- petD (cytochrome b6/f complex subunit IV)
- AT5G22140 (FAD/NAD(P)-binding oxidoreductase family protein)
- ABC4 (UbiA prenyltransferase family protein)
- PAA2
- AT1G52710 (Rubredoxin-like superfamily protein)
- PnsL3 (PsbQ-like 1)
- ND2
- AT1G78995 (uncharacterized protein)
- SDH2-3 (succinate dehydrogenase 2-3)
- MT-CYB
- ndhB (NADH dehydrogenase subunit 2)
- ATPD (F-type H+-transporting ATPase subunit delta)
- AT3G06310 (Cox19-like CHCH family protein)
- SDH4 (succinate dehydrogenase subunit 4)
- PnsB4 (NDH dependent flow 6)
- PIFI (post-illumination chlorophyll fluorescence increase)
- AT2G07687 (Cytochrome c oxidase, subunit III)
- AT3G10860 (Cytochrome b-c1 complex, subunit 8 protein)
- ndhF (NADH dehydrogenase subunit 5)
- SDHAF2 (succinate dehydrogenase assembly factor)
- AT4G28005 (NADH dehydrogenase ubiquinone 1 alpha subcomplex subunit)
- AT5G18800 (Cox19-like CHCH family protein)
- SDH3-2 (succinate dehydrogenase 3-2)
- AT5G25450 (Cytochrome bd ubiquinol oxidase, 14kDa subunit)
- PSAK (photosystem I subunit K)
- NdhL (inorganic carbon transport protein-like protein)
- NDF5 (NDH-dependent cyclic electron flow 5)
- AT4G37830 (cytochrome c oxidase-like protein)
- SDH2-2 (succinate dehydrogenase 2-2)
- CIB22 (LYR family of Fe/S cluster biogenesis protein)
- AT3G52730 (ubiquinol-cytochrome C reductase UQCRX/QCR9-like family protein)
- PQL3 (PsbQ-like 3)
- PSI-P (photosystem I P subunit)
- FRO7 (ferric reduction oxidase 7)
- MTACP-1 (mitochondrial acyl carrier protein 1)
- AT2G07727 (cytochrome b)
- PSBQA (photosystem II subunit QA)
- PETC (photosynthetic electron transfer C)
- cox1 (cytochrome c oxidase subunit 1)
- AT4G32470 (Cytochrome bd ubiquinol oxidase, 14kDa subunit)
- psbD (photosystem II protein D2)
- At2g07718
- PGP1 (phosphatidylglycerolphosphate synthase 1)
- PGR5-LIKE A (PGR5-LIKE A)
- AT5G05370 (Cytochrome b-c1 complex, subunit 8 protein)
- AT1G79010 (Alpha-helical ferredoxin)
- AT3G15640 (Rubredoxin-like superfamily protein)
- ndhE (NADH dehydrogenase subunit 4L)
- AT5G13440 (Ubiquinol-cytochrome C reductase iron-sulfur subunit)
- AT2G01090 (Ubiquinol-cytochrome C reductase hinge protein)
- AT1G80230 (Rubredoxin-like superfamily protein)
- PGRL1B (PGR5-like B)
- petB (cytochrome b6)
- AT5G40810 (Cytochrome C1 family)
- AT3G03070 (NADH-ubiquinone oxidoreductase-like protein)
- nad7 (NADH dehydrogenase subunit 7)
- NdhS (NAD(P)H-quinone oxidoreductase subunit S)
- AT1G16700 (Alpha-helical ferredoxin)

GO term: electron transport chain
A process in which a series of electron carriers operate together to transfer electrons from donors to any of several different terminal electron acceptors.
Identifier: GO:0022900
Parent terms: is a generation of precursor metabolites and energy
Child terms with annotated genes: photosynthetic electron transport chain (47); respiratory electron transport chain (71); P450-containing electron transport chain (5)
